Set: narrow face
Species: Homo sapiens
Database: Harmonizome dataset HPO Gene-Disease Associations
Description: Bizygomatic (upper face) and bigonial (lower face) width are both more than 2 standard deviations below the mean (objective); or, an apparent reduction in the width of the upper and lower face (subjective). (Human Phenotype Ontology, HP_0000275)
Link: http://compbio.charite.de/hpoweb/showterm?id=HP:0000275
Set type: phenotype
Association: gene-phenotype associations by mapping disease genes to disease phenotypes
Measurement: association by data aggregation

Genes (53):
- ATR (ATR checkpoint kinase)
- NSUN2 (NOP2/Sun RNA methyltransferase 2)
- GTF2IRD1 (GTF2I repeat domain containing 1)
- TPM2 (tropomyosin 2)
- TPM3 (tropomyosin 3)
- NSDHL (NAD(P) dependent 3-beta-hydroxysteroid dehydrogenase NSDHL)
- ZDHHC9 (zDHHC palmitoyltransferase 9)
- PAX3 (paired box 3)
- SLC6A8 (solute carrier family 6 member 8)
- CLIP2 (CAP-Gly domain containing linker protein 2)
- MTM1 (myotubularin 1)
- UPF3B (UPF3B regulator of nonsense mediated mRNA decay)
- SELENON (selenoprotein N)
- SLC9A6 (solute carrier family 9 member A6)
- CHD7 (chromodomain helicase DNA binding protein 7)
- WRN (WRN RecQ like helicase)
- BCOR (BCL6 corepressor)
- TBL2 (transducin beta like 2)
- NHS (NHS actin remodeling regulator)
- NFIX (nuclear factor I X)
- NOG (noggin)
- PQBP1 (polyglutamine binding protein 1)
- GTF2I (general transcription factor IIi)
- ATP7A (ATPase copper transporting alpha)
- LIMK1 (LIM domain kinase 1)
- BLM (BLM RecQ like helicase)
- ACTA1 (actin alpha 1, skeletal muscle)
- EYA1 (EYA transcriptional coactivator and phosphatase 1)
- RFC2 (replication factor C subunit 2)
- FBN1 (fibrillin 1)
- BAZ1B (bromodomain adjacent to zinc finger domain 1B)
- RECQL4 (RecQ like helicase 4)
- TNNI2 (troponin I2, fast skeletal type)
- TNNT3 (troponin T3, fast skeletal type)
- CPAP (centrosome assembly and centriole elongation protein)
- MED12 (mediator complex subunit 12)
- RBBP8 (RB binding protein 8, endonuclease)
- ATRIP (ATR interacting protein)
- TBX1 (T-box transcription factor 1)
- AP4E1 (adaptor related protein complex 4 subunit epsilon 1)
- MYH3 (myosin heavy chain 3)
- ZMPSTE24 (zinc metallopeptidase STE24)
- SLC16A2 (solute carrier family 16 member 2)
- LIG4 (DNA ligase 4)
- UBE3B (ubiquitin protein ligase E3B)
- FMR1 (fragile X messenger ribonucleoprotein 1)
- ELN (elastin)
- SEMA3E (semaphorin 3E)
- FBXL4 (F-box and leucine rich repeat protein 4)
- PCNT (pericentrin)
- LMNA (lamin A/C)
- TUBB4A (tubulin beta 4A class IVa)
- CEP152 (centrosomal protein 152)
